# regulation of receptor signaling pathway via JAK-STAT (GO:0046425)

Organism: Rattus norvegicus
Source: miEAA, GO Annotations indirect mature

microRNAs (1):
rno-miR-124-3p
